bounding membrane of organelle
Homo sapiens, Harmonizome dataset GO Cellular Component Annotations 2023

The lipid bilayer that forms the outer-most layer of an organelle. (Gene Ontology, GO_0098588)

Link: http://amigo.geneontology.org/amigo/term/GO:0098588
Set type: cellular component
Association: gene-cellular component associations from curated gene annotations
Measurement: association by literature curation

Genes (820):
A4GALT, A4GNT, ABCA12, ABCA13, ABCA6, ABCB6, ABCG4, ABHD17A, ABHD17B, ABHD17C, ABO, ACAP2, ACBD3, ACE2, ACER2, ACER3, ADAM17, ADCY3, ADGRE3, ADGRE5, ADRB2, AGPAT3, ALDH3B1, ANKFY1, ANPEP,
ANTXR1, ANTXR2, AP1B1, AP1G1, AP1G2, AP1M1, AP1M2, AP1S1, AP1S2, AP1S3, AP2A1, AP2A2, AP2B1, AP2M1, AP2S1, AP3D1, APH1A, APH1B, APLP2, APOB, APOO, APPL1, AQP2, ARCN1, AREG,
ARF1, ARF3, ARFGAP3, ARFGEF1, ARFGEF2, ARFIP1, ARHGAP1, ARL13A, ARL13B, ARMH3, ARRB1, ASB15, ATAD3B, ATF6, ATG9A, ATG9B, ATP2A1, ATP2A2, ATP2A3, ATP2C1, ATP2C2, ATP6AP1, ATP6AP2, ATP6V0A1, ATP6V0A2,
ATP6V0A4, ATP6V0B, ATP6V0C, ATP6V0D1, ATP6V0D2, ATP6V0E1, ATP6V0E2, ATP7B, AZIN2, B2M, B3GALNT1, B3GALT1, B3GALT2, B3GALT4, B3GALT5, B3GALT6, B3GAT1, B3GAT2, B3GAT3, B3GNT1, B3GNT2, B3GNT3, B3GNT4, B3GNT5, B3GNT7,
B4GALNT1, B4GALNT2, B4GALT1, B4GALT2, B4GALT3, B4GALT4, B4GALT5, B4GALT6, B4GALT7, BACE1, BBIP1, BBS1, BBS2, BBS4, BBS5, BBS7, BBS9, BET1, BET1L, BLZF1, BOK, BSG, C1GALT1, C1GALT1C1, C5AR1,
C6orf89, CA4, CACNG2, CACNG3, CACNG4, CACNG8, CALR, CAMK2A, CAMK2B, CAMK2D, CAMK2G, CASD1, CASK, CASQ1, CASQ2, CAV1, CD14, CD163, CD177, CD36, CD44, CD55, CD58, CD59, CD63,
CD74, CD9, CD93, CDC42, CFTR, CHERP, CHMP1B, CHMP6, CHP1, CHPF, CHPF2, CHPT1, CHST1, CHST10, CHST11, CHST12, CHST13, CHST14, CHST15, CHST2, CHST3, CHST4, CHST5, CHST6, CHST7,
CHST8, CHST9, CHSY1, CHSY3, CLCN3, CLCN4, CLCN5, CLCN6, CLEC4C, CLN3, CNGA2, CNGA4, CNGB1, CNIH1, CNIH3, CNIH4, COG1, COG2, COG3, COG4, COG5, COG6, COG7, COG8, COL7A1,
COLEC12, COPA, COPB1, COPB2, COPE, COPG1, COPG2, COPZ1, COPZ2, CORO1C, CR1, CREB3, CREB3L3, CSF3R, CSGALNACT1, CSGALNACT2, CSNK1D, CSPG5, CTSC, CTSD, CTSZ, CXCR1, CXCR2, CYTH1, CYTH2,
CYTH3, CYTH4, DBH, DCSTAMP, DHRS7C, DIAPH1, DIPK2A, DLG4, DMPK, DMTN, DNAJC13, DNM2, DOK3, DOP1B, DRD1, DRD2, DRD5, DSE, DSEL, DYNC1LI1, EBAG9, ECE1, ECE2, EEF1AKMT4-ECE2, EFCAB7,
EGFR, EHD1, EHD2, EHD3, EMC6, ENTPD4, ENTPD7, ERBB2, EVC, EVC2, EXOC3, EXT1, EXT2, F3, F5, F8, FABP5, FAM20C, FCGR2A, FCGR3B, FIG4, FKBP1B, FKRP, FKTN, FLT3,
FOLR1, FPR1, FRMPD3, FTCD, FURIN, FUT1, FUT2, FUT3, FUT4, FUT5, FUT6, FUT7, FUT8, FUT9, GABARAPL2, GALNT1, GALNT10, GALNT11, GALNT12, GALNT13, GALNT14, GALNT2, GALNT3, GALNT4, GALNT5,
GALNT6, GALNT7, GALNT8, GALNT9, GBF1, GBP2, GBP5, GCNT1, GCNT3, GCNT4, GFY, GGA1, GGA2, GGA3, GJA1, GLG1, GLIPR2, GNAI3, GNAO1, GNPTAB, GOLGA2, GOLGA3, GOLGA5, GOLGA7, GOLGB1,
GOLIM4, GOLPH3L, GOPC, GORASP1, GORASP2, GOSR1, GOSR2, GPHRA, GPR108, GPR157, GPR161, GPSM1, GRIA1, GRIA2, GRIA3, GRIA4, GRM6, HACE1, HBEGF, HFE, HHIP, HLA-A, HLA-B, HLA-C, HLA-DPA1,
HLA-DQA1, HLA-DQA2, HLA-DQB2, HLA-DRA, HLA-DRB1, HLA-DRB3, HLA-DRB4, HLA-DRB5, HLA-E, HLA-F, HLA-G, HPD, HRAS, HS2ST1, HS3ST2, HS3ST3A1, HS3ST3B1, HS3ST6, HS6ST1, HS6ST2, HSD3B1, HSD3B2, HVCN1, HYAL2, ICA1,
IFT20, IFT27, IGF2R, IL17RD, INS, INSR, IQGAP1, IQGAP2, IRAG1, IRAK1, IRAK2, IRAK4, IRF7, IRGM, ITGAX, ITGB1, ITM2B, ITPR1, ITPR2, ITPR3, KDELR1, KDELR2, KDELR3, KIF13A, KLHL41,
KRAS, LALBA, LAMP1, LAMP5, LAMTOR2, LAMTOR3, LARGE1, LARGE2, LDLR, LDLRAD4, LFNG, LGALS3, LILRB3, LMAN1, LMAN1L, LMAN2, LMAN2L, LOC100507537, LOC101929726, LRP1, LY96, LYN, MACO1, MALL, MAN1A1,
MAN1A2, MAN1C1, MAN2A1, MAN2A2, MANEA, MAP3K7, MAPK8IP3, MARCHF2, MARCO, MBTPS1, MBTPS2, MCFD2, MCOLN1, MDM2, MGAT1, MGAT2, MGAT3, MGAT4A, MGAT4B, MGAT4C, MGAT5, MMD2, MME, MOSMO, MOXD1,
MOXD2P, MRC1, MRLN, MSR1, MVB12A, MVB12B, MYD88, MYMK, MYO1B, NAA60, NAT8, NAT8B, NCAM1, NCF4, NCKAP1L, NCSTN, NDST1, NDST2, NLRP3, NMNAT2, NOS1AP, NOS3, NOSIP, NOSTRIN, NOTCH1,
NOTCH2, NOTCH3, NOTCH4, NPRL2, NRAS, NTRK1, OCA2, OPTN, ORMDL3, OSBP, P2RX1, PALS1, PAM, PAQR3, PCSK7, PDGFA, PDGFB, PDGFC, PDGFD, PECAM1, PGAP2, PGAP4, PI4K2A, PI4K2B, PI4KA,
PI4KB, PICK1, PIKFYVE, PIP5K1C, PITPNB, PKD1, PLA2G4A, PLD3, PLEKHA3, PLEKHA8P1, PLEKHF1, PLEKHM2, PLN, PLPP3, PMEL, PMEPA1, POMGNT1, PROS1, PSENEN, PTAFR, PTCH1, PTGES2, PTPRC, PTPRN2, PYCARD,
QSOX1, QTGAL, RAB10, RAB15, RAB18, RAB1A, RAB1B, RAB23, RAB24, RAB26, RAB2A, RAB2B, RAB30, RAB31, RAB33A, RAB33B, RAB35, RAB36, RAB39A, RAB3A, RAB43, RAB4B, RAB5A, RAB5B, RAB6A,
RAB6B, RAB7A, RAB8A, RAB9B, RAC1, RAP1A, RBSN, REP15, RER1, RET, RFFL, RGP1, RHBDF1, RHO, RHOA, RHOB, RHOBTB1, RHOBTB2, RHOD, RHOF, RHOG, RHOQ, RHOU, RIC1, RIPK1,
RNF121, RNF125, RNF144A, RNF175, RNF183, RPS27A, RTN1, RYR1, RYR2, RYR3, S100G, SACM1L, SCAMP5, SCARB1, SCARB2, SCARF1, SCFD1, SCNN1A, SEC22B, SELL, SEPTIN2, SERPINA1, SERPINB10, SERPINB6, SGCG,
SGMS1, SGMS2, SH2D2A, SH3GL2, SHANK2, SHANK3, SIGLEC5, SIGLEC9, SIRPB1, SLA2, SLC15A3, SLC18A2, SLC18B1, SLC2A1, SLC2A3, SLC30A4, SLC30A5, SLC30A7, SLC30A8, SLC33A1, SLC35A1, SLC35A2, SLC35A3, SLC35A4, SLC35B2,
SLC35B3, SLC35B4, SLC35C1, SLC35D2, SLC36A1, SLC36A2, SLC36A3, SLC36A4, SLC39A13, SLC48A1, SLC9A7, SLC9A8, SLN, SMO, SNAP29, SNF8, SNX1, SNX17, SNX2, SNX3, SORL1, SORT1, SPPL2A, SPPL2B, SPPL2C,
SPPL3, SPRING1, SREBF1, SREBF2, SSTR3, ST3GAL1, ST3GAL2, ST3GAL3, ST3GAL4, ST3GAL5, ST3GAL6, ST6GAL1, ST6GAL2, ST6GALNAC1, ST6GALNAC2, ST6GALNAC3, ST6GALNAC4, ST6GALNAC5, ST6GALNAC6, ST8SIA1, ST8SIA2, ST8SIA3, ST8SIA4, ST8SIA5, ST8SIA6,
STAB1, STAB2, STEAP2, STEAP3, STIM1, STING1, STX16, STX17, STX5, STX6, SURF4, SVIP, SYCN, SYT4, TAB1, TAB2, TAB3, TAP1, TAP2, TAPBP, TBC1D20, TBC1D5, TCIRG1, TCTN2, TCTN3,
TEPSIN, TFRC, TGFA, TICAM1, TICAM2, TLR2, TLR3, TLR4, TLR7, TLR8, TLR9, TM6SF2, TMBIM1, TMED10, TMED2, TMED3, TMED7, TMED9, TMEM108, TMEM115, TMEM165, TMEM17, TMEM175, TMEM179B, TMEM184A,
TMEM231, TMEM38A, TMEM38B, TMEM67, TNFRSF1A, TOM1, TPCN1, TPCN2, TPST1, TPST2, TPTE2, TRAF6, TRAPPC3, TRAPPC3L, TRDN, TRIM23, TRIP11, TSG101, TTC8, TTYH1, TYROBP, TYRP1, UBA1, UBA52, UBAP1,
UBB, UBIAD1, UGCG, ULK1, UNC93B1, USO1, UST, UVRAG, VAC14, VAMP2, VAMP4, VAMP7, VAMP8, VAPA, VMA12, VPS11, VPS13A, VPS13B, VPS16, VPS18, VPS25, VPS26A, VPS28, VPS33A, VPS33B,
VPS35, VPS37A, VPS37B, VPS37C, VPS37D, VPS39, VPS41, VPS45, VPS4A, VPS4B, VTI1A, WASL, WDR24, WDR59, WDR83, WHAMM, WIPI1, WLS, WNT1, WNT3, WNT3A, WNT4, WNT5A, WNT5B, WNT6,
WNT7A, WNT7B, WSCD1, WSCD2, XYLT1, XYLT2, YKT6, ZDHHC11, ZDHHC13, ZDHHC15, ZDHHC17, ZDHHC19, ZDHHC2, ZDHHC20, ZDHHC21, ZDHHC3, ZDHHC5, ZDHHC7, ZDHHC8, ZDHHC9
